Organism: Homo sapiens
Source: DisGeNET, curated associations
Class: Disease or Syndrome

Associated genes (13):
- PTH (parathyroid hormone): score 0.60; CTD; 6 papers
- CASR (calcium sensing receptor): score 0.50; CTD; 1 papers
- SLC34A1 (solute carrier family 34 member 1): score 0.45; CTD; 1 papers
- CALCA (calcitonin related polypeptide alpha): score 0.40; CTD; 2 papers
- CYP24A1 (cytochrome P450 family 24 subfamily A member 1): score 0.40; CTD; 1 papers
- PTHLH (parathyroid hormone like hormone): score 0.40; CTD; 4 papers
- CYP27B1 (cytochrome P450 family 27 subfamily B member 1): score 0.34; CTD; 1 papers
- IL6 (interleukin 6): score 0.34; CTD; 1 papers
- TNFRSF11B (TNF receptor superfamily member 11b): score 0.33; CTD; 1 papers
- TNFSF11 (TNF superfamily member 11): score 0.33; CTD; 1 papers
- KL (klotho): score 0.33; CTD; 1 papers
- TNF (tumor necrosis factor): score 0.32; CTD; 1 papers
- CALCR (calcitonin receptor): score 0.31; CTD; 1 papers

Disease: Hypercalcemia
UMLS: C0020437
